# abnormal tongue position

Organism: Mus musculus
Source: Mouse Genome Informatics, Mammalian Phenotype annotations of single-gene genotypes

atypical location or placement of the tongue in the oral cavity

Genes whose perturbation gives this phenotype (11):
- Golgb1 (golgin B1): Golgb1<m1Lanyu>/Golgb1<m1Lanyu> PMID:27226319; Golgb1<em8Lanyu>/Golgb1<em8Lanyu> PMID:27226319; Golgb1<em33Lanyu>/Golgb1<em33Lanyu> PMID:27226319
- Nedd4 (neural precursor cell expressed, developmentally down-regulated 4): Nedd4<Gt(XA209)Byg>/Nedd4<Gt(XA209)Byg> PMID:24080509
- sho (shorthead): sho/sho PMID:13893329
- Dph1 (diphthamide biosynthesis 1): Dph1<tm2Bhr>/Dph1<tm2Bhr> PMID:24895408
- Tmem107 (transmembrane protein 107): Tmem107<tm1Lex>/Tmem107<tm1Lex> PMID:28954202
- Fgf9 (fibroblast growth factor 9): Fgf9<tm1.2Zqch>/Fgf9<tm1.2Zqch> PMID:33959039
- Fgfr1 (fibroblast growth factor receptor 1): Fgfr1<tm2Jrt>/Fgfr1<tm2Jrt> PMID:12514106
- Cplane1 (ciliogenesis and planar polarity effector 1): Cplane1<b2b012Clo>/Cplane1<b2b012Clo> PMID:25877302
- bd (bradypneic): bd/bd PMID:893991
- Prdm16 (PR domain containing 16): Prdm16<Gt(OST67423)Lex>/Prdm16<Gt(OST67423)Lex> PMID:20007998; Prdm16<csp1>/Prdm16<csp1> PMID:20007998
- Foxf2 (forkhead box F2): Foxf2<tm1Miu>/Foxf2<tm1Miu> PMID:12812790

Further genes annotated to more specific terms (23):
- Acan (aggrecan)
- Strada (STE20-related kinase adaptor alpha)
- Slc35d1 (solute carrier family 35 (UDP-glucuronic acid/UDP-N-acetylgalactosamine dual transporter), member D1)
- Papss2 (3'-phosphoadenosine 5'-phosphosulfate synthase 2)
- Tmem209 (transmembrane protein 209)
- Wdr11 (WD repeat domain 11)
- Nubp2 (nucleotide binding protein 2)
- abn
- Pth1r (parathyroid hormone 1 receptor)
- Slc35a3 (solute carrier family 35 (UDP-N-acetylglucosamine (UDP-GlcNAc) transporter), member 3)
- Shroom3 (shroom family member 3)
- Col11a1 (collagen, type XI, alpha 1)
- Ubn2 (ubinuclein 2)
- Pthlh (parathyroid hormone-like peptide)
- Slc25a1 (solute carrier family 25 (mitochondrial carrier, citrate transporter), member 1)
- Creb3l2 (cAMP responsive element binding protein 3-like 2)
- Axin2 (axin 2)
- Slc26a2 (solute carrier family 26 (sulfate transporter), member 2)
- Vps4a (vacuolar protein sorting 4A)
- Lrp6 (low density lipoprotein receptor-related protein 6)
- Rcn3 (reticulocalbin 3, EF-hand calcium binding domain)
- Sim2 (single-minded family bHLH transcription factor 2)
- Slc27a4 (solute carrier family 27 (fatty acid transporter), member 4)

Identifier: MP:0031443
Synonyms: abnormal lingual location; abnormal lingual placement; abnormal lingual position; abnormal tongue location; abnormal tongue placement
Parent terms: is a abnormal tongue morphology
Child terms with annotated genes: protruding tongue (23)
